Organism: Caenorhabditis elegans
Source: Gene Ontology annotations
Aspect: biological process
Evidence codes: IMP mutant phenotype

Genes annotated directly (1):
- mls-2 (Homeobox protein mls-2): involved in, IMP (occurs in AWC) PMID:20150279

Further genes annotated to more specific terms (5):
cog-1, dex-1, die-1, dyf-7, grdn-1

GO term: neuron differentiation involved in amphid sensory organ development
The process in which a relatively unspecialized cell acquires specialized features of a neuron that contributes to the progression of the amphid sensory gland.
Identifier: GO:0003387
Parent terms: is a neuron differentiation; part of amphid sensory organ development
Child terms with annotated genes: neuron development involved in amphid sensory organ development (5)
